# Inh L5-6 PVALB GAPDHP60 - Brain

Organism: Homo sapiens
Source: Enrichr library HuBMAP ASCTplusB augmented 2022
Set type: marker genes of a cell type
Resource: https://hubmapconsortium.github.io/ccf-asct-reporter/

Genes (103):
- WIF1 (Wnt inhibitory factor 1)
- HPR (haptoglobin-related protein)
- ACSL6 (acyl-CoA synthetase long chain family member 6)
- CAMK2B (calcium/calmodulin dependent protein kinase II beta)
- MYBPC1 (myosin binding protein C1)
- SLC25A18 (solute carrier family 25 member 18)
- AIFM3 (AIF family member 3)
- OPALIN (oligodendrocytic myelin paranodal and inner loop protein)
- LGI3 (leucine rich repeat LGI family member 3)
- SEMA3C (semaphorin 3C)
- GJB6 (gap junction protein beta 6)
- HCN1 (hyperpolarization activated cyclic nucleotide gated potassium channel 1)
- HLF (HLF transcription factor, PAR bZIP family member)
- MAL (mal, T cell differentiation protein (MAL blood group))
- CAMK2A (calcium/calmodulin dependent protein kinase II alpha)
- MOBP (myelin associated oligodendrocyte basic protein)
- ATP13A4 (ATPase 13A4)
- VSTM2B (V-set and transmembrane domain containing 2B)
- SV2B (synaptic vesicle glycoprotein 2B)
- SCN2B (sodium voltage-gated channel beta subunit 2)
- RAPGEF4 (Rap guanine nucleotide exchange factor 4)
- ANO3 (anoctamin 3)
- SEPTIN4 (septin 4)
- PHF24 (PHD finger protein 24)
- RP11-707M1.1
- MOG (myelin oligodendrocyte glycoprotein)
- SLC24A2 (solute carrier family 24 member 2)
- KCNJ9 (potassium inwardly rectifying channel subfamily J member 9)
- HTR5A (5-hydroxytryptamine receptor 5A)
- ERMN (ermin)
- MRO (maestro)
- SPARCL1 (SPARC like 1)
- TCEAL6 (transcription elongation factor A like 6)
- RGN (regucalcin)
- SLC1A2 (solute carrier family 1 member 2)
- RANBP3L (RAN binding protein 3 like)
- SLC39A12 (solute carrier family 39 member 12)
- ACSBG1 (acyl-CoA synthetase bubblegum family member 1)
- C4orf50 (chromosome 4 open reading frame 50)
- OMG (oligodendrocyte myelin glycoprotein)
- NTSR2 (neurotensin receptor 2)
- SYN2 (synapsin II)
- GABRA1 (gamma-aminobutyric acid type A receptor subunit alpha1)
- ETNPPL (ethanolamine-phosphate phospho-lyase)
- GABRG1 (gamma-aminobutyric acid type A receptor subunit gamma1)
- REPS2 (RALBP1 associated Eps domain containing 2)
- CABP1 (calcium binding protein 1)
- GRM5 (glutamate metabotropic receptor 5)
- CNDP1 (carnosine dipeptidase 1)
- FRMPD2 (FERM and PDZ domain containing 2)
- DLG2 (discs large MAGUK scaffold protein 2)
- SLC22A6 (solute carrier family 22 member 6)
- CHRM1 (cholinergic receptor muscarinic 1)
- VIP (vasoactive intestinal peptide)
- HHATL (hedgehog acyltransferase like)
- JAKMIP1 (janus kinase and microtubule interacting protein 1)
- NDRG2 (NDRG family member 2)
- MAG (myelin associated glycoprotein)
- CACNG3 (calcium voltage-gated channel auxiliary subunit gamma 3)
- BCAS1 (brain enriched myelin associated protein 1)
- VXN (vexin)
- TF (transferrin)
- ADCY2 (adenylate cyclase 2)
- RASGRF1 (Ras protein specific guanine nucleotide releasing factor 1)
- SYNPR (synaptoporin)
- CLCA4 (chloride channel accessory 4)
- LRTM2 (leucine rich repeat transmembrane protein 2)
- KCNT1 (potassium sodium-activated channel subfamily T member 1)
- VSNL1 (visinin like 1)
- OR2L13 (olfactory receptor family 2 subfamily L member 13)
- AQP4 (aquaporin 4)
- PPP2R2C (protein phosphatase 2 regulatory subunit Bgamma)
- AK5 (adenylate kinase 5)
- SLC6A1 (solute carrier family 6 member 1)
- PPP1R1B (protein phosphatase 1 regulatory inhibitor subunit 1B)
- CBLN4 (cerebellin 4 precursor)
- GPR37L1 (G protein-coupled receptor 37 like 1)
- ERICH3 (glutamate rich 3)
- ATP2B2 (ATPase plasma membrane Ca2+ transporting 2)
- PEX5L (peroxisomal biogenesis factor 5 like)
- MT3 (metallothionein 3)
- GFAP (glial fibrillary acidic protein)
- LGI1 (leucine rich glioma inactivated 1)
- GPC5 (glypican 5)
- MBP (myelin basic protein)
- TMEM229A (transmembrane protein 229A)
- RPH3A (rabphilin 3A)
- CPNE6 (copine 6)
- ALDH1L1 (aldehyde dehydrogenase 1 family member L1)
- TNR (tenascin R)
- BBOX1 (gamma-butyrobetaine hydroxylase 1)
- ATP1A2 (ATPase Na+/K+ transporting subunit alpha 2)
- GABRA4 (gamma-aminobutyric acid type A receptor subunit alpha4)
- DBX2 (developing brain homeobox 2)
- PAH (phenylalanine hydroxylase)
- SLC6A12 (solute carrier family 6 member 12)
- CCK (cholecystokinin)
- CRYM (crystallin mu)
- SLC60A1 (solute carrier family 60 member 1)
- FAM107A (family with sequence similarity 107 member A)
- SOWAHA (sosondowah ankyrin repeat domain family member A)
- KCNJ10 (potassium inwardly rectifying channel subfamily J member 10)
- FXYD1 (FXYD domain containing ion transport regulator 1)
